# SNAI1 (snail family transcriptional repressor 1)

Organism: Homo sapiens
Source: ChEA3 tissue library, urinary
Content: genes co-expressed with the factor in samples of this tissue

Co-expressed genes (300):
PTP4A2P2 RP11-420H19.3 RPL35P2 RP11-170N16.1 RPL7P37 RPS23P2 RP4-756H11.5 BTF3P2 SPRY4 CLEC12B HMGB1P26 CLIC4P2 DCLRE1CP1 EEF1A1P37 CBLN3 RP11-6J24.3 NPM1P51 RAC1P8 RPL21P8 H2ACP1 CTC-457E21.4 GPR119 RP1-69B13.2 ETF1P3 OR4C9P
BTBD7P2 RP11-639E23.1 RP11-40G16.1 RPS12P31 OR5F2P MARK3P3 RP11-226P1.1 OR1I1 RP11-50I19.1 OR6C65 RAB28P3 RP11-810F22.1 RP11-89A16.1 DGAT2L6 MTCO2P31 RP11-25L5.2 FAM170A RP11-45J1.1 AC009237.13 BAK1P1 TPSD1 MTATP6P20 MTND5P6 OR7E39P MTCO3P31
PTMAP6 RP11-102D18.1 MRPS36P2 AC007204.3 RP11-60E8.3 RPL7P18 MTCO3P35 RCC2P6 OR1D2 LL22NC03-80A10.11 RP11-114M1.3 CCDC42 OR1N2 FRG2DP OR13C1P RPL31P33 RP11-798K23.3 AC013404.1 RP11-292K15.2 BCL6B BX682235.1 GSTA9P RP11-646E18.3 MTND4P22 CYP2F2P
RP11-626I20.2 MTND5P41 AC093716.1 CTD-2119L1.1 RP11-128A6.3 NACAP2 RP11-1217F2.20 OR13C8 ISCA1P6 CTD-2008O4.1 CTD-2342I9.1 OR7A18P IL9RP2 CBX3P8 OR8K4P MTATP6P3 HIGD1AP8 MTATP6P18 RP1-53C18.3 RP11-305A4.5 PDE6D TAS2R1 RP11-684B20.1 MTCYBP20 AC005262.4
RAB28P4 PHF5AP1 MTND2P4 AC108463.2 AC064836.3 DNAJC19P8 RP11-249L12.1 OR52J3 RP11-355I22.8 RP11-589F4.2 MTND5P21 OR4K17 RPL36AP41 HMGB1P37 RBMY3AP PDLIM1P4 SLFN14 RP11-983C2.1 MTCO1P49 DNM1P17 DNAJB8 MTND5P13 RP11-191L9.5 MTND2P8 MS4A18
RP11-367H5.8 OR9G3P RP11-646J21.7 OR51A5P RP11-357G3.1 SMR3A TRIM64C MAMLD1 OR9L1P CACYBPP1 TMSB4XP3 RP3-388N15.2 OR51B6 OR2T6 RP11-872D17.8 RPL31P7 RP11-337C18.4 TOMM22P3 NDUFB9P3 OR6K5P RP11-338I24.1 BPIFA4P NPM1P42 IGKV1OR2-108 KRTAP10-1
DEFB128 CABP2 RP11-152F13.10 OR1H1P RASD2 RP11-148O7.2 RP11-368P15.2 RP11-353J17.3 MTND5P19 OR5BE1P RP11-797J4.1 AC068135.1 HMOX1 RP11-526I8.2 MTND4P31 RP4-576H24.2 OR10J8P IFNA6 ICAM1 EPS15L1 EBAG9P1 RP1-128O3.5 MTCO2P18 RP11-407N17.2 PHB1P17
CTD-2036J7.1 RP11-6B19.3 MTND2P18 ADH5P2 DUSP8P5 OR4K15 MTND4P25 CTB-79E8.3 CEACAM18 MTND4P33 AC106883.1 TRAV9-1 GCSHP4 TRIM51DP RP11-747H7.1 RP11-73B8.3 FTH1P7 MTND1P14 SMIM43 MTCO1P54 HMGB1P13 OR8H2 POLR3DP1 EIF4BP2 RP11-290L1.4
RETNLB MTND4P2 HMGB1P46 ZNF415P1 TPMTP4 RP11-223J6.1 MTND4P29 ACTR6P1 CXCL2 RP11-307O1.1 MTND6P15 RP11-40B20.1 PCDHGC4 IGHEP2 RP11-307N16.7 RP1-261D10.1 CD93 HMGN1P33 ACTL9 RP11-458I4.2 RP11-193H5.8 OR3A4P MRPL35P4 SH3BGRL3 RPL7P32
SRSF10P1 RP11-510M2.4 RASA3 CTC-258N23.3 MTCO1P51 PMP22 MTND2P15 SEPTIN7P1 RPL23AP55 FAM180A CTD-2057J6.1 CTD-2193P3.1 CCNJL MTND1P22 RPL35P3 MTND2P40 TPO GPR4 OR1E2 GS1-115G20.2 PALM2AKAP2 SSXP10 A3GALT2 HNRNPA1P53 RP11-1217F2.9
IGHV1OR16-3 MTND1P20 AL358113.1 AC007237.2 MTCYBP24 RP11-395L14.13 RP11-118H4.1 CCL2 GS1-124K5.12 RPL7AP61 RHOJ ABC13-47488600E17.1 MTCO1P47 MTCO3P20 KCNJ9 SH2B3 ITGA5 MTND4LP24 MTND6P7 HBEGF PHB1P9 FMO11P MTND5P27 RP1-149A16.16 RP11-339A11.1
PEAR1 RP11-886H22.1 RP11-344N17.15 CSF3 CFAP161 TRGJP1 MTND5P23 DEFB118 RP11-748H22.2 AC005077.8 RP11-1113L8.6 BPIFB6 SLC35E4 TEX46 AC107081.1 CCNB2P1 HNRNPA1P49 NRP2 NDUFS6P1 CTD-2562G15.2 NLRP14 TRGV8 KRABD1 PILRA OR52K2
